Gene list: HIF-1 degradation in normoxia
Species: Homo sapiens
Database: Enrichr library BioPlanet 2019
Set type: genes taking part in a curated pathway
Resource: https://tripod.nih.gov/bioplanet/

Genes (88):
APEX1, ARNT, CAMK2A, CAMK2B, CAMK2D, CAMK2G, CREBBP, ELOC, HDAC1, HDAC9, HIF1A, HIF1AN, HSP90AA1, ID1, IGKV1D-39, LAMTOR5, MAPK1, MAPK10, MAPK11, MAPK12, MAPK13, MAPK14, MAPK15, MAPK3, MAPK4,
MAPK6, MAPK7, MAPK8, MAPK9, MTA1, OS9, PDC, PRKCZ, PSMA1, PSMA2, PSMA3, PSMA4, PSMA5, PSMA6, PSMA7, PSMA8, PSMB1, PSMB10, PSMB11, PSMB2, PSMB3, PSMB4, PSMB5, PSMB6, PSMB7,
PSMB8, PSMB9, PSMC1, PSMC2, PSMC3, PSMC4, PSMC5, PSMC6, PSMD1, PSMD10, PSMD11, PSMD12, PSMD13, PSMD14, PSMD2, PSMD3, PSMD4, PSMD5, PSMD6, PSMD7, PSMD8, PSMD9, PSME1, PSME2, PSME3,
PSME4, PSMF1, PSMG1, PSMG2, PSMG3, PSMG4, ROS1, SAT2, SETD2, TRIM23, TXN, USP20, VHL
